# NAD+-dinitrogen-reductase ADP-D-ribosyltransferase activity

Organism: Macaca mulatta
Source: Gene Ontology annotations
Aspect: molecular function
Evidence codes: IEA electronic annotation

Catalysis of the reaction: NAD+ + [dinitrogen reductase] = nicotinamide + ADP-D-ribosyl-[dinitrogen reductase].

Genes annotated directly (1):
- NEURL4 (neuralized E3 ubiquitin protein ligase 4): enables, IEA

Identifier: GO:0030701
Synonyms: NAD-dinitrogen-reductase ADP-D-ribosyltransferase activity
Parent terms: is a pentosyltransferase activity
